RPS22B
Saccharomyces cerevisiae, YeastEnrichr library PPI Hubs BioGRID 2018

Set type: interaction partners of the named gene

Genes (52):
- BFR1 (Bfr1p)
- BRE5 (Bre5p)
- CDC33 (translation initiation factor eIF4E)
- CRM1 (exportin CRM1)
- DHH1 (DExD/H-box ATP-dependent RNA helicase DHH1)
- ENP1 (snoRNA-binding rRNA-processing protein ENP1)
- FUN12 (translation initiation factor eIF5B)
- GCD11 (translation initiation factor eIF2 subunit gamma)
- GCN1 (Gcn1p)
- GCN2 (serine/threonine-protein kinase GCN2)
- GIS2 (mRNA-binding translational activator GIS2)
- GLC7 (type 1 serine/threonine-protein phosphatase catalytic subunit GLC7)
- HOG1 (mitogen-activated protein kinase HOG1)
- IMD3 (IMP dehydrogenase IMD3)
- IMPACT
- IXR1 (DNA-binding transcription repressor IXR1)
- KRE33 (ribosome biosynthesis protein KRE33)
- LSM1 (Lsm1p)
- MAK21 (RNA-binding ribosome biosynthesis protein MAK21)
- MAK5 (ATP-dependent RNA helicase)
- NAB2 (mRNA-binding protein NAB2)
- NOB1 (rRNA-binding endoribonuclease)
- NOP13 (Nop13p)
- NOP58 (RNA-processing protein NOP58)
- ORC1 (origin recognition complex subunit 1)
- PAT1 (deadenylation-dependent mRNA-decapping factor PAT1)
- PUF3 (mRNA-binding protein PUF3)
- PWP1 (rRNA-processing protein PWP1)
- PWP2 (snoRNA-binding rRNA-processing protein PWP2)
- RIO2 (protein kinase RIO2)
- RLI1 (Fe-S cluster-binding ribosome biosynthesis protein)
- RLP7 (Rlp7p)
- RPF2 (rRNA-binding ribosome biosynthesis protein RPF2)
- RPL2A (60S ribosomal protein uL2 RPL2A)
- RPS0A (40S ribosomal protein uS2 RPS0A)
- SAM50 (SAM complex subunit SAM50)
- SBP1 (Sbp1p)
- SLF1 (Slf1p)
- SMT3 (SUMO family protein SMT3)
- SMU2 (Smu2p)
- SRO9 (Sro9p)
- SSB2 (Hsp70 family ATPase SSB2)
- TEF1 (translation elongation factor EF-1 alpha)
- TEF2 (translation elongation factor EF-1 alpha)
- TIF35 (translation initiation factor eIF3 core subunit g)
- TOM1 (E3 ubiquitin-protein ligase TOM1)
- UBP3 (mRNA-binding ubiquitin-specific protease UBP3)
- VID24 (glucose-induced degradation complex subunit VID24)
- VID30 (glucose-induced degradation complex subunit VID30)
- YEF3 (translation elongation factor EF-3)
- YIH1 (Yih1p)
- YNK1 (nucleoside diphosphate kinase)
